Compounds and their targets, DGIdb
Organism: Homo sapiens

ACRIDINE CARBOXAMIDE: TOP1 (TTD); TOP2A (TTD)
DANIQUIDONE: TOP1 (TTD); TOP2A (TTD); NAT2 (PharmGKB)
PEGAMOTECAN: TOP1 (TTD, TdgClinicalTrial)
FIRTECAN PEGOL: TOP1 (TTD, TdgClinicalTrial); TOP1MT (TdgClinicalTrial)
LIPOSOMAL SN-38: TOP1 (TTD, TdgClinicalTrial); TOP1MT (TdgClinicalTrial)
LIPOTECAN: TOP1 (TdgClinicalTrial)
LURTOTECAN: TOP1 (TdgClinicalTrial)
IRINOTECAN SUCROSOFATE: TOP1 (inhibitor; ChEMBL)
7-ETHYL-10-HYDROXYCAMPTOTHECIN: TOP1 (inhibitor; ChEMBL)
MURELETECAN: TOP1 (inhibitor; ChEMBL)
CAMPTOTHECIN-20-O-PROPIONATE: TOP1 (inhibitor; ChEMBL)
ETIRINOTECAN PEGOL: TOP1 (inhibitor; ChEMBL, MyCancerGenomeClinicalTrial, TTD, TdgClinicalTrial); TOP1MT (TdgClinicalTrial)
TLC-388: TOP1 (inhibitor; ChEMBL, TTD)
AR-67: TOP1 (inhibitor; ChEMBL, TTD)
EDOTECARIN: TOP1 (inhibitor; ChEMBL, TTD)
EXATECAN: TOP1 (inhibitor; ChEMBL, TTD)
BELOTECAN: TOP1 (inhibitor; ChEMBL, TTD)
GIMATECAN: TOP1 (inhibitor; ChEMBL, TTD)
DIFLOMOTECAN: TOP1 (inhibitor; ChEMBL, TTD); ABCG2 (PharmGKB)
RUBITECAN: TOP1 (inhibitor; ChEMBL, TTD, TdgClinicalTrial); AR (DTC)
KARENITECIN: TOP1 (inhibitor; ChEMBL, TTD, TdgClinicalTrial); LINC00273 (TTD)
(S)-DRF-1042: TOP1 (inhibitor; GuideToPharmacology, TTD)
AFELETECAN: TOP1 (modulator; ChEMBL, TTD)
MVT REGIMEN: TOP2A (CIViC)
DVP REGMEN: TOP2A (CIViC)
PIXANTRONE: TOP2A (CIViC, TTD)
(+)-VENTILOQUINONE: TOP2A (DTC)
ELINAFIDE: TOP2A (DTC)
REL-CARINATIN C: TOP2A (DTC)
2-ACETYLPYRIDINE N4(ETHYL)THIOSEMICARBAZONE: TOP2A (DTC)
REL-CARINATIN B: TOP2A (DTC)
LUPEOL: TOP2A (DTC)
(+)-9-DEMETHYLELEUTHERIN: TOP2A (DTC)
SECAUBRYOLIDE: TOP2A (DTC)
EPIPODOPHYLLOTOXIN 4-(MORPHOLINE)CARBAMATE: TOP2A (DTC)
(-)-THYSANONE: TOP2A (DTC)
UNBS3157: TOP2A (DTC)
CARINATIN G: TOP2A (DTC)
4'-O-ACETYLPATENTIFLORIN B: TOP2A (DTC)
OLEANDEROLIDE: TOP2A (DTC)
